# choroidal vasculature

Organism: Mus musculus
Source: Alliance of Genome Resources curated wild-type expression
Aspect: anatomical structure

Genes expressed here (16):
- Amelx (amelogenin, X-linked): (TS23, immunohistochemistry) PMID:19097165; (TS21, immunohistochemistry) PMID:19097165
- Igfbp7 (insulin-like growth factor binding protein 7): (TS28, immunohistochemistry) PMID:21835307
- Hsp90aa1 (heat shock protein 90, alpha (cytosolic), class A member 1): (TS24, RNA in situ) PMID:8974842; (TS21, RNA in situ) PMID:8974842; 1 more
- Acta2 (actin alpha 2, smooth muscle, aorta): (TS25, immunohistochemistry) PMID:12242711
- Kdr (kinase insert domain protein receptor): (TS28, immunohistochemistry) PMID:22058334
- Emcn (endomucin): (TS21, immunohistochemistry) PMID:19841260
- Hsp90ab1 (heat shock protein 90 alpha (cytosolic), class B member 1): (TS22, RNA in situ) PMID:8974842; (TS21, RNA in situ) PMID:8974842; 1 more
- Hspa8 (heat shock protein family A (Hsp70) member 8): (TS24, RNA in situ) PMID:8974842; (TS21, RNA in situ) PMID:8974842; 1 more
- Itgb5 (integrin beta 5): (TS22, RNA in situ) PMID:11936189; (TS23, RNA in situ) PMID:11936189
- Atp6v0a4 (ATPase, H+ transporting, lysosomal V0 subunit A4): (TS28, immunohistochemistry) PMID:20711468
- Pecam1 (platelet/endothelial cell adhesion molecule 1): (TS28, immunohistochemistry) PMID:20711468
- Lamc3 (laminin gamma 3): (TS23, immunohistochemistry) PMID:22222602; (TS27, immunohistochemistry) PMID:22222602; 1 more
- Tcirg1 (T cell, immune regulator 1, ATPase, H+ transporting, lysosomal V0 protein A3): (TS28, immunohistochemistry) PMID:20711468
- Lamc1 (laminin, gamma 1): (TS23, immunohistochemistry) PMID:22222602; (TS27, immunohistochemistry) PMID:22222602; 2 more
- Hspd1 (heat shock protein 1 (chaperonin)): (TS22, RNA in situ) PMID:8974842; (TS21, RNA in situ) PMID:8974842
- Cxcl12 (C-X-C motif chemokine ligand 12): (TS24, RNA in situ) PMID:23727298; (TS27, RNA in situ) PMID:23727298

Identifier: EMAPA:17828
Parent terms: is a vasculature; part of optic choroid
